Organism: Homo sapiens
Source: miEAA, GO Annotations indirect mature

microRNAs (4):
hsa-miR-16-5p, hsa-miR-183-5p, hsa-miR-24-3p, hsa-miR-346

microRNA set: protein farnesyltransferase complex (GO:0005965)
